# childhood medulloblastoma

Organism: Homo sapiens
Source: Alliance of Genome Resources disease annotations
Evidence codes: IEA electronic annotation

Associated genes (2):
- DDX3Y (DEAD-box helicase 3 Y-linked): implicated via orthology, IEA based on DED1 (Sce)
- DDX3X (DEAD-box helicase 3 X-linked): implicated via orthology, IEA based on DED1 (Sce)

Identifier: DOID:3869
Synonyms: childhood medulloblastomas; pediatric medulloblastoma
Parent terms: is a medulloblastoma
